Organism: Escherichia coli K-12
Source: Gene Ontology annotations
Aspect: molecular function
Evidence codes: IEA electronic annotation; NAS non-traceable author statement

Genes annotated directly (2):
- nikD (Ni(2(+)) ABC transporter ATP binding subunit NikD): enables, IEA
- nikE (Ni(2(+)) ABC transporter ATP binding subunit NikE): enables, IEA

Complexes and other annotated entities (1):
- Nickel ABC transporter complex: enables, NAS PMID:22885853

GO term: ABC-type nickel transporter activity
Enables the transfer of a solute or solutes from one side of a membrane to the other according to the reaction: ATP + H2O + Ni2+(out) = ADP + phosphate + Ni2+(in).
Identifier: GO:0015413
Synonyms: nickel ABC transporter; nickel ABC transporter activity
Parent terms: is a nickel cation transmembrane transporter activity; is a ATPase-coupled monoatomic cation transmembrane transporter activity; is a ABC-type transporter activity
